Organism: Danio rerio
Source: Alliance of Genome Resources disease annotations
Evidence codes: IEA electronic annotation

Associated genes (1):
- ccdc78 (coiled-coil domain containing 78): implicated via orthology, IEA based on CCDC78 (Hsa)

Disease: centronuclear myopathy 4
An autosomal dominant centronuclear myopathy that has material basis in heterozygous mutation in CCDC78 on 16p13.3.
Identifier: DOID:0111224
Synonyms: CCDC78-RELATED CONDITION; CNM4; CONGENITAL MYOPATHY WITH INTERNAL NUCLEI AND ATYPICAL CORES
Parent terms: is a autosomal dominant centronuclear myopathy; is a congenital structural myopathy
